GO term: positive regulation of Arp2/3 complex-mediated actin nucleation
Species: Caenorhabditis elegans
Database: Gene Ontology annotations
Description: Any process that activates or increases the frequency, rate or extent of Arp2/3 complex-mediated actin nucleation.
Identifier: GO:2000601
Synonyms: positive regulation of actin filament branch nucleation; positive regulation of branched actin filament nucleation
Parent terms: is a regulation of Arp2/3 complex-mediated actin nucleation; is a positive regulation of actin nucleation
Regulates: positively regulates Arp2/3 complex-mediated actin nucleation
Aspect: biological process
Evidence codes: IBA biological aspect of ancestor

Genes annotated directly (1):
- wve-1 (WH2 domain-containing protein;Wiskott-Aldrich syndrome protein family member): involved in, IBA
